diacylglycerol lipase activity
Drosophila melanogaster, Gene Ontology annotations

Catalysis of the reaction: a diacylglycerol + H2O = a fatty acid + a monoacylglycerol + H+.

Identifier: GO:0120516
Parent terms: is a lipase activity
Aspect: molecular function
Evidence codes: IEA electronic annotation

Genes annotated directly (1):
- inaE (inactivation no afterpotential E): enables, IEA
